microRNA set: Chromosome UScaf2076
Species: Sus scrofa
Database: miEAA, miRBase Chromosomes precursor

microRNAs (1):
- ssc-mir-10384-2
